Gene set: hsa-miR-626
Species: Homo sapiens
Database: Harmonizome dataset TargetScan Predicted Conserved microRNA Targets
Description: microRNA 626. microRNAs (miRNAs) are short (20-24 nt) non-coding RNAs that are involved in post-transcriptional regulation of gene expression in multicellular organisms by affecting both the stability and translation of mRNAs. miRNAs are transcribed by RNA polymerase II as part of capped and polyadenylated primary transcripts (pri-miRNAs) that can be either protein-coding or non-coding. The primary transcript is cleaved by the Drosha ribonuclease III enzyme to produce an approximately 70-nt stem-loop precursor miRNA (pre-miRNA), which is further cleaved by the cytoplasmic Dicer ribonuclease to generate the mature miRNA and antisense miRNA star (miRNA*) products. The mature miRNA is incorporated into a RNA-induced silencing complex (RISC), which recognizes target mRNAs through imperfect base pairing with the miRNA and most commonly results in translational inhibition or destabilization of the target mRNA. The RefSeq represents the predicted microRNA stem-loop. [provided by RefSeq, Sep 2009] (NCBI Entrez Gene Database, 693211)
Link: http://www.targetscan.org/cgi-bin/targetscan/vert_70/targetscan.cgi?mirg=hsa-miR-626
Set type: microRNA
Association: target gene-microRNA associations predicted using conserved miRNA seed sequences
Measurement: association by computational motif search

Genes (191):
LRRC4, ARFGAP3, ATP5F1C, HCN4, LPIN2, ACSL3, DYRK4, TMCC1, GPATCH4, CAMKK2, SOX9, MYEF2, INPP5A, IGFBP5, RNF6, PAPOLB, BCL11A, IGF1, APOBEC2, SPOPL, MAGI2, TRIM3, SELENOT, SLC18A2, CASQ2,
FOXC1, BCAT1, NAA15, ARMC10, DVL2, SMO, WDR55, CACNA1I, FREM2, SLAIN1, TNIK, CENPP, RBMS1, GLIS3, CLDN18, DAB2IP, CTPS1, RBM39, MBNL1, BACH2, KIAA1671, HDX, B4GALT4, MARCHF3, MAP2K7,
RAB1A, SETD7, CNR1, MXD3, STARD9, ZNF609, UBL3, ATP5PB, HDAC8, PRKG1, TENM4, RYBP, GLE1, MEIS2, C3orf70, GALNT17, LMOD3, ZDHHC22, ELL, LIF, GIT2, NUDT11, GNG2, MAP1B, SGPL1,
CRNN, PRCD, NPAS3, PPM1E, CLCC1, JPH1, CHRAC1, COPS2, ZC3H11A, ADAM19, SDC1, HTR4, USP28, GPHN, PHF23, MRTO4, PDAP1, SCRT2, PPP3R1, TMPRSS11BNL, SLC9A9, TLK2, ACER2, LAS1L, GRB10,
PLPP3, DMXL1, LMOD1, C15orf32, NEO1, MGRN1, FOXO1, LMX1B, NFAM1, MCTS1, UBR5, ETV6, ZNF526, SEMA6A, OSBPL3, TNNI3K, TYW3, FPGT-TNNI3K, CORO1C, MTDH, EIF4E3, AFF4, BCR, ESYT1, MRTFB,
MPRIP, SYPL2, RASAL2, SEC61A2, ZFAT, CARM1, PDSS2, KIAA0040, EXOC5, ZBTB38, KCNE5, SCN4B, NFYA, SZRD1, UBE2QL1, SHROOM3, DMRTB1, LARP4B, XRRA1, FOXO3, AKAP5, ARFGAP2, SOX1, PYGO2, CSRNP3,
DIXDC1, VAPB, PANK1, SOX11, PTMS, MDGA2, CA12, SERBP1, TUB, MOCS1, SLC60A1, LINC02898, KY, FBXO41, WNK3, CTIF, KDM7A, LRATD1, SMARCD1, DLG2, KCNN3, CREB5, RAD23A, PRP4K, AKT3,
LPP, LOX, BMP8B, MECP2, ZBTB47, HAP1, RUNX1T1, DNM3, CBX7, MEX3A, DPY19L3, ABHD2, PODXL, NFIA, RRP15, RIMKLA
